# interleukin-23 receptor complex

Organism: Sus scrofa
Source: Gene Ontology annotations
Aspect: cellular component
Evidence codes: IBA biological aspect of ancestor; IEA electronic annotation

A protein complex that binds interleukin-23 and that consists of, at a minimum, a dimeric interleukin and its two receptor subunits as well as optional additional kinase subunits.

Genes annotated directly (2):
- IL23R (interleukin 23 receptor): part of, IBA; IEA
- IL12RB1 (interleukin 12 receptor subunit beta 1): part of, IEA

Identifier: GO:0072536
Synonyms: IL-23 receptor complex
Parent terms: is a plasma membrane signaling receptor complex
